# Cerivastatin Action Pathway

Organism: Rattus norvegicus
Source: PathWhiz, Enrichment Map gene sets
Note: members projected from human orthologs

Genes (19):
Cyp51, Acat2, Msmo1, Idi1, Hsd17b7, Fdft1, Ggps1, Pmvk, Mvd, Ebp, Sqle, Dhcr24, Lss, Sc5d, Fdps, Tm7sf2, Lipa, Soat1, Hmgcr

Identifier: PW000271
